GO term: regulation of epithelial cell proliferation involved in lung morphogenesis
Species: Mus musculus
Database: Gene Ontology annotations
Description: Any process that modulates the frequency, rate or extent of epithelial cell proliferation involved in lung morphogenesis.
Identifier: GO:2000794
Parent terms: is a regulation of epithelial cell proliferation
Regulates: regulates epithelial cell proliferation involved in lung morphogenesis
Child terms with annotated genes: positive regulation of epithelial cell proliferation involved in lung morphogenesis (7); negative regulation of epithelial cell proliferation involved in lung morphogenesis (1)
Aspect: biological process
Evidence codes: IMP mutant phenotype

Genes annotated directly (1):
- Sox9 (SRY (sex determining region Y)-box 9): acts upstream of or within, IMP PMID:24191021

Further genes annotated to more specific terms (8):
Wnt2, Fgfr2, Foxp2, Cdc42, Fgf7, Nfib, Srsf6, Hmga2
